Organism: Homo sapiens
Source: Harmonizome dataset GO Biological Process Annotations 2025
Set type: biological process
Association: gene-biological process associations from curated gene annotations
Measurement: association by literature curation

Genes (9):
SLC16A10, SLC25A29, SLC36A4, SLC38A3, SLC38A5, SLC3A2, SLC66A1, SLC7A5, SLC7A8

Gene list: aromatic amino acid transport
The directed movement of aromatic amino acids, amino acids with aromatic ring, into, out of or within a cell, or between cells, by means of some agent such as a transporter or pore. (Gene Ontology, GO_0015801)
Link: http://amigo.geneontology.org/amigo/term/GO:0015801
